Gene list: Colitis
Species: Homo sapiens
Database: Enrichr library DisGeNET
Set type: genes associated with a disease
Resource: https://www.disgenet.org

Genes (607):
ABCB1, ACAD8, ACP1, ACTB, ADAM17, ADGRB1, ADIPOQ, ADIPOR1, ADM, ADO, ADRB3, AFTPH, AGER, AHR, AHSA1, AICDA, AIMP2, ALOX5, ANP32B, ANPEP, ANXA1, APC, APC2, APLN, APOA4,
APP, AREG, ARHGEF28, ARNT, ARRB1, ARRB2, ARSA, ATG16L1, ATN1, B2M, B4GALT7, BACH1, BAG1, BCL2, BCL3, BIN1, BIRC3, BMI1, BMP6, BMP7, BPI, BRCA1, BTK, BTNL2, C19orf33,
C1orf52, C5, C5AR1, C5AR2, CALCA, CAPN2, CARD9, CASP1, CASP3, CASP8, CASR, CAST, CAT, CBFA2T2, CBFA2T3, CBR1, CCKBR, CCL11, CCL2, CCL20, CCL25, CCN4, CCR1, CCR6, CCR7,
CCR9, CD1D, CD28, CD40, CD40LG, CD55, CD83, CD86, CEACAM20, CEACAM5, CEACAM6, CEBPA, CERS2, CFTR, CHGA, CHI3L1, CHPT1, CHUK, CIITA, CLCN2, CLDN18, CLDN2, CLEC7A, CMM, CNR2,
COL11A2, COL2A1, COMMD1, CORD1, CRHR1, CRHR2, CRK, CSF1R, CSF2, CSF3, CTLA4, CUEDC2, CUX1, CX3CR1, CXCL10, CXCL16, CXCL5, CXCL8, CXCR2, CYBB, CYP1A1, CYP4B1, DDX53, DECR1, DEFB1,
DEFB4A, DEFB4B, DHDDS, DLG5, DMBT1, DSC1, DSC2, DSC3, DSTN, DUOX2, DUOXA2, DUSP10, DUSP2, EGF, EGFR, EGLN1, EGLN2, EGLN3, ELANE, ELF3, ELK4, ENTPD1, EPHB2, EPO, ERBB4,
EREG, ESR2, ETS2, EZH2, EZR, F11R, F2R, F2RL1, F3, F5, FAAH, FADD, FAS, FBN1, FERMT1, FFAR2, FGF19, FGF7, FN1, FNDC4, FOXE1, FOXO3, FOXO4, FOXP3, FST,
FSTL1, FTO, FUT3, GABPA, GALM, GAS6, GCG, GH1, GHRL, GIMAP5, GIT2, GLB1, GLI1, GLP2R, GNAI2, GNE, GORASP1, GPR15, GPX1, GPX2, GRAP2, GRN, GSN, GSTK1, GUCA2A,
GUCY2C, GUSB, HAMP, HAVCR1, HAVCR2, HGF, HIF1A, HLA-DRB1, HMGB1, HMOX1, HNF4A, HP, HPGDS, HPS1, HPS4, HSP90AA1, HSPA14, HSPD1, HSPH1, HTR7, IBD2, IBD3, IBD5, ICAM1, ICOS,
IDO1, IER3, IFNA1, IFNA13, IFNG, IGF1, IKBKB, IKBKG, IL10, IL10RA, IL10RB, IL11, IL13, IL13RA1, IL13RA2, IL15, IL16, IL17A, IL17C, IL17D, IL17F, IL18, IL19, IL1A, IL1B,
IL1RN, IL2, IL21, IL22, IL22RA1, IL22RA2, IL23A, IL23R, IL25, IL27, IL2RA, IL33, IL33R, IL36R, IL37, IL38, IL4, IL6, IL6ST, IL7, IL9, IL9R, IQGAP2, IRF1, IRF4,
ISG20, ITGA1, ITGA4, ITGAM, ITGAX, ITGB1, JAK3, KDR, KL, KLF5, KLK3, KRT8, LAP, LBP, LCN2, LCT, LEP, LGALS1, LGALS14, LGALS2, LIMK2, LINC01194, LINC02210-CRHR1, LRBA, LRG1,
LRPPRC, LRRC4, LRRK2, LTA, LYZ, MADCAM1, MAP2K7, MAP3K5, MAP3K7, MAP3K8, MAPK1, MAPK14, MAPK3, MAPK8, MAPK9, MBTPS1, MEFV, MEP1A, MGMT, MICE, MIF, MIR125A, MIR132, MIR135B, MIR139,
MIR141, MIR150, MIR193A, MIR19A, MIR19B1, MIR21, MIR214, MIR221, MIR222, MIR29A, MIR301A, MIR31, MIR665, MLH1, MMP10, MMP13, MMP7, MMP9, MPO, MPZ, MRTFA, MSH2, MT-CO2, MT2A, MTNR1B,
MUC1, MUC17, MUC2, MYD88, MYDGF, MYH2, NAA10, NAMPT, NCF1, NFATC2, NFE2L2, NFIL3, NFKB1, NFKB2, NFKBIA, NHERF1, NHERF2, NLRC4, NLRP1, NLRP12, NLRP3, NLRX1, NOD1, NOD2, NOS2,
NOS3, NOTCH1, NPEPPS, NPR3, NQO1, NR0B1, NR1H4, NR1I2, NR2C2, NR4A1, NRG4, NRP1, NT5E, NTN1, NTRK1, NTRK2, NTS, NTSR1, OGA, OPTN, ORMDL3, P2RX7, PAEP, PAK1, PANX1,
PARP1, PC, PCGF2, PDC, PDCD4, PDZK1, PHB1, PHEX, PIGR, PIK3CA, PIK3CB, PIK3CD, PIK3CG, PIK3R1, PILRA, PKM, PLA2G10, PLA2G1B, PLA2G4A, PLA2G6, PLAG1, PLB1, PLD1, PMP22, POLA1,
POLDIP2, PON1, POPDC1, POTEF, PPARA, PPARD, PPARG, PPARGC1A, PPP1R15A, PPP1R8, PRDM1, PRH2, PRKAA1, PRKAA2, PRKAB1, PROK2, PROS1, PRSS16, PRTN3, PSAP, PSAT1, PSMD10, PTEN, PTGDS, PTGS2,
PTPA, PTPN11, PTPN2, PTPN22, PTPRC, PTPRH, PTPRS, RABGEF1, RAC1, RAG1, RAG2, RAP1A, RARA, RARRES2, RASA1, RBM45, RBPJ, REG3A, RELA, REN, RETN, RETNLB, RFX5, RFXANK, RFXAP,
RHBDD1, RIMS2, RIPK1, RIPK2, RIPK3, RNF19A, RORA, ROS1, RPS6KB1, RSPO2, RSPO3, RUNX2, RUNX3, S100A1, S100A12, S100A9, S100B, SCLT1, SDC1, SELE, SELENOP, SELL, SELP, SELPLG, SEMA6A,
SERPINE1, SETD2, SFRP1, SFRP2, SGK1, SGPL1, SHH, SI, SIRT1, SKIC2, SLC15A1, SLC22A4, SLC3A2, SLC44A4, SLC6A4, SLC7A5, SLC9A1, SLC9A3, SLCO6A1, SLPI, SMAD3, SMAD4, SMAD5, SMAD7, SNX10,
SOCS3, SOD1, SPHK1, SPINK1, SPP1, SRC, ST14, STAT1, STAT3, STAT5A, STAT5B, STAT6, STK24, SYNE1, SYT1, TAC1, TACR1, TACR2, TBC1D24, TBC1D9, TEK, TERF2IP, TET2, TFF1, TFF3,
TFPI2, TFRC, TGFB1, TGFBR2, THY1, TIMP1, TIMP3, TLR1, TLR2, TLR3, TLR4, TLR5, TLR6, TLR7, TLR9, TNF, TNFAIP8, TNFRSF12A, TNFRSF1A, TNFRSF1B, TNFRSF4, TNFRSF8, TNFSF10, TNFSF13, TNFSF14,
TNFSF4, TNFSF8, TOLLIP, TP53, TPSG1, TRAF6, TRBV20OR9-2, TREM1, TRIM23, TRIM63, TRPA1, TRPM8, TRPV1, TSLP, TST, TTR, TXN, UCN, UCN2, UNC5B, USP8, VCAM1, VDR, VEGFA, VIM,
VIP, VNN1, WAS, WNK1, XBP1, YWHAZ, ZNF148
